Organism: Mus musculus
Source: Enrichr library MGI Mammalian Phenotype Level 4 2024
Set type: genes associated with a phenotype
Resource: http://www.informatics.jax.org/

Genes (11):
- Ern1 (endoplasmic reticulum to nucleus signalling 1)
- ERVFRD-1
- Gjb2 (gap junction protein, beta 2)
- Igf2 (insulin-like growth factor 2)
- Mir127 (microRNA 127)
- Rb1 (RB transcriptional corepressor 1)
- Slc13a4 (solute carrier family 13 (sodium/sulfate symporters), member 4)
- SLC2A14
- Slc43a2 (solute carrier family 43, member 2)
- Slc52a3 (solute carrier protein family 52, member 3)
- Spint1 (serine protease inhibitor, Kunitz type 1)

Gene list: Abnormal Placental Transport MP:0004265
